Organism: Homo sapiens
Source: GenCC gene-disease validity submissions

Genes (1):
- RRAS2 (RAS related 2): moderate (autosomal dominant, Ambry Genetics); strong (autosomal dominant, Genomics England PanelApp) PMID:31130282 PMID:31130285; strong (autosomal dominant, Labcorp Genetics (formerly Invitae)) PMID:31130282 PMID:31130285; strong (autosomal dominant, PanelApp Australia) PMID:31130282; 1 more

Disease: noonan syndrome 12
Identifier: MONDO:0032839
